GO term: negative regulation of post-translational protein modification
Species: Sus scrofa
Database: Gene Ontology annotations
Description: Any process that stops, prevents or reduces the frequency, rate or extent of post-translational protein modification.
Identifier: GO:1901874
Synonyms: down regulation of post-translational amino acid modification; down regulation of post-translational modification; down regulation of post-translational protein modification; down regulation of posttranslational amino acid modification; down regulation of posttranslational modification; down regulation of posttranslational protein modification
Parent terms: is a negative regulation of protein modification process; is a regulation of post-translational protein modification
Regulates: negatively regulates post-translational protein modification
Child terms with annotated genes: negative regulation of protein modification by small protein conjugation or removal (48)
Aspect: biological process
Evidence codes: IEA electronic annotation

Genes annotated directly (3):
- CRTAP (cartilage associated protein): involved in, IEA
- FLCN (folliculin): involved in, IEA
- P3H1 (prolyl 3-hydroxylase 1): involved in, IEA

Further genes annotated to more specific terms (48):
- ADGRB1 (adhesion G protein-coupled receptor B1)
- BAG2 (BAG cochaperone 2)
- BEX3 (brain expressed X-linked 3)
- CAMLG (calcium modulating ligand)
- CAPN3 (calpain 3)
- CDK1 (cyclin dependent kinase 1)
- CEP63 (centrosomal protein 63)
- CEP78 (centrosomal protein 78)
- CRY1 (cryptochrome circadian regulator 1)
- CTNNB1 (catenin beta 1)
- DCUN1D3 (defective in cullin neddylation 1 domain containing 3)
- DNAJA1 (DnaJ heat shock protein family (Hsp40) member A1)
- FSCB (fibrous sheath CABYR binding protein)
- GNL3L (G protein nucleolar 3 like)
- GPS2 (G protein pathway suppressor 2)
- GTPBP4 (GTP binding protein 4)
- ISG15 (ISG15 ubiquitin like modifier)
- IVNS1ABP (influenza virus NS1A binding protein)
- KLHL40 (kelch like family member 40)
- LOC100519023 (small vasohibin-binding protein)
- MARCHF7 (membrane associated ring-CH-type finger 7)
- MINAR1 (membrane integral NOTCH2 associated receptor 1)
- N4BP1 (NEDD4 binding protein 1)
- NXN (nucleoredoxin)
- OGT (O-linked N-acetylglucosamine (GlcNAc) transferase)
- PIAS3 (protein inhibitor of activated STAT 3)
- PLAA (phospholipase A2 activating protein)
- PPIA (peptidylprolyl isomerase A)
- PRKCE (protein kinase C epsilon)
- PRKCG (protein kinase C gamma)
- PRMT3 (protein arginine methyltransferase 3)
- RELA (RELA proto-oncogene, NF-kB subunit)
- SH3RF2 (SH3 domain containing ring finger 2)
- SPOPL (speckle type BTB/POZ protein like)
- SPRY2 (sprouty RTK signaling antagonist 2)
- SQSTM1 (sequestosome 1)
- STK33 (serine/threonine kinase 33)
- SVBP (small vasohibin binding protein)
- TNFAIP3 (TNF alpha induced protein 3)
- TRIM21 (tripartite motif containing 21)
- TRIM44 (tripartite motif containing 44)
- TSPO (translocator protein)
- U2AF2 (U2 small nuclear RNA auxiliary factor 2)
- UBXN1 (UBX domain protein 1)
- UFL1 (UFM1 specific ligase 1)
- USP4 (ubiquitin specific peptidase 4)
- VPS28 (VPS28 subunit of ESCRT-I)
- WNK1 (WNK lysine deficient protein kinase 1)
